GO term: metabolite repair
Species: Gallus gallus
Database: Gene Ontology annotations
Description: A cellular process that, through single- or multi-step enzymatic reactions, repairs useless or toxic endogenous compounds, formed as by-products of primary metabolism, by converting them into useful metabolites.
Identifier: GO:0110051
Parent terms: is a metabolic process
Child terms with annotated genes: toxic metabolite repair (5)
Aspect: biological process
Evidence codes: IBA biological aspect of ancestor

Genes annotated directly (1):
- NAXD (NAD(P)HX dehydratase): involved in, IBA

Further genes annotated to more specific terms (5):
SUCLG1, PGP, ADK, ADAL, A0A8V0XPS2
